Rpp14
Mus musculus, miEAA, miRTarBase mature

microRNAs (10):
- mmu-miR-329-3p
- mmu-miR-362-3p
- mmu-miR-369-3p
- mmu-miR-374b-5p
- mmu-miR-466i-3p
- mmu-miR-5101
- mmu-miR-5116
- mmu-miR-5123
- mmu-miR-5128
- mmu-miR-703
